GO term: tertiary branching involved in mammary gland duct morphogenesis
Species: Rattus norvegicus
Database: Gene Ontology annotations
Description: The branching process in which the mammary gland ducts form tertiary branches off of the secondary branches as part of diestrus and pregnancy.
Identifier: GO:0060748
Parent terms: is a developmental process involved in reproduction; part of mammary gland branching involved in pregnancy
Aspect: biological process
Evidence codes: ISO sequence orthology

Genes annotated directly (3):
- Wnt4 (Wnt family member 4): acts upstream of or within, ISO
- Ar (androgen receptor): acts upstream of or within, ISO
- Pgr (progesterone receptor): acts upstream of or within, ISO
